# immunoglobulin mediated immune response

Organism: Homo sapiens
Source: miEAA, miRPathDB GO Biological process mature

microRNAs (3):
hsa-miR-187-3p, hsa-miR-503-3p, hsa-miR-6070
